Transcription factor: ZBTB49 (zinc finger and BTB domain containing 49)
Species: Homo sapiens
Database: ChEA3 tissue library, muscle
Content: genes co-expressed with the factor in samples of this tissue

Co-expressed genes (300):
MYL12A, ABRAXAS2, LYAR, ALKBH8, RNF6, TIMM23, HSPA9, URI1, ASNSD1, ATF1, MMADHC, NDUFAF7, PNPLA8, OGFOD1, KANSL2, IPPK, DNAJA2, TTC27, ALKBH1, POLR3F, BRAP, COPS4, PSMC2, PRPS1P2, SIRAL1,
RMP64, IDI1, FASTKD5, HACL1, RPF1, MRPL35, ZCCHC10, MTERF3, MRPS35, QRSL1, SPIRE1, ZFP91, LSG1, ATG5, HS3ST5, TRAPPC13, NAA35, RPF2, IBTK, ICMT, CWC22, TRMO, KATNA1, PYROXD1, TFB2M,
VCPKMT, ZNF304, C8orf76, VPS37A, PDSS1, OSGIN2, NEDD1, MAIP1, EBAG9, CCDC43, NDUFAF4, BCAS2, ADIPOR1, TMEM126A, RNF139, ARL14EP, MSANTD4, WSB2, MRPS22, WDR47, KCTD9, PPP6C, MRPL44, YARS2, FYTTD1,
SLC25A44, GON7, KRR1, MED7, LYSET, CNKSR2, ZNF45, RP9, NDUFAF2, FASTKD2, CEP20, ZBTB6, MAD2L1BP, CDC37L1, PARL, DNAJC19, CUL2, RNF34, PEX12, EIF2S1, COPS3, ARMCX5, C2orf69, SBDS, TIMMDC1,
CHMP2B, METAP1D, THAP1, NDUFS4, EIF2A, ISCA1, GTF3A, SCCPDH, MYNN, TPM3, NKIRAS1, ARV1, OSER1, TRMT10C, WBP4, SCGB1D2, AIMP1, ASF1A, LRIF1, C5orf22, OXNAD1, PRKRA, GTPBP8, CCDC59, TAF13,
ZCCHC4, NGDN, EIF5, COX10, TIMM17A, E2F6, MRPL1, SAP18, OMA1, UTP11, PNO1, OR7M1P, RINT1, ZNF502, PRR4, GTF2F2, AP1AR, RASSF9, COA5, MTM1, PTP4A1, DRG1, LSM12, FAM174A, MRPS10,
LYPLAL1, GZF1, FASTKD3, LACTB, NAP1L4P1, MTRR, RWDD2B, RP4-791K14.2, MLH1, SUPV3L1, MRPL39, CGRRF1, GLRX2, LARP1B, RWDD1, UFSP2, POLR1F, CBLL1, PSMD1, DERL1, PTER, PSMD6, OTUD6B, BUD13, TTC1,
ZNF181, SHOC2, PINX1, NUFIP1, PSMC6, SPTY2D1, RCHY1, PSMC1, RTN4IP1, ZNF287, LTV1, SDHB, TCAIM, OXSM, NPY6RP, PSMA6, MARS2, ZNF461, ZSCAN26, ZNF30, TMEM38B, ZNF41, ZNF112, COPS2, FBXO3,
GRPEL1, RP11-334A14.2, MRPL58, SELENOK, PPP3CC, PSMD12, ATMIN, SLC25A38, ZNF256, TIMM21, PSME3IP1, MPC2, GIN1, RP11-210H10__A.1, MED21, IFRD1, ZNF14, NT5C3A, PLAA, SPX, TFIP11, PAQR9, SNRNP27, WDR53, ABI1,
CHCHD3, CCDC126, RNF13, MNAT1, NKAPL, RNFT1, ODC1, MRPL14, MRPL50, HELQ, CDADC1, RPS6KC1, MIS12, C10orf88, TIGD7, ZNHIT6, CEBPZ, ZNF800, TAF7, ATP5F1C, TBP, HAX1, POLR2C, TIMM10, PLGRKT,
PPP2R5E, MBD4, SFXN4, ETFRF1, MLX, SMPX, RP11-365H23.1, MRPL40, HDDC2, POLR3B, ALAS1, HCCS, RP11-1236K1.8, BTBD10, TPMT, PEX3, PTPDC1, SMNDC1, HSPA8, MIMS1, FSBP, GPBP1L1, RFK, MOCS2, RNF11,
LARP4, CYB5R1, ANKMY2, CISD1, ZKSCAN5, POLR2M, TFB1M, ZNF10, RMND1, NARS1, SRSF8, PRKAG1, IL31RA, MTRF1L, NDUFAF1, DPPA3P2, COMMD3, DDX1, CFL2, PPP1R1C, NDUFB3, SLC25A26, DHX32, ZNF222, SRFBP1
